hereditary sensory and autonomic neuropathy type 2A
Caenorhabditis elegans, Alliance of Genome Resources disease annotations

A hereditary sensory and autonomic neuropathy type 2 characterized by progressive sensory neuropathy with onset in childhood that has material basis in homozygous or compound heterozygous mutation in the HSN2 isoform of the WNK1 gene on chromosome 12p13.

Identifier: DOID:0070155
Synonyms: acroosteolysis, Giaccai type; hereditary sensory and autonomic neuropathy, type IIA; hereditary sensory neuropathy, type IIA; HSAN2A; HSAN IIA; HSN2A
Parent terms: is a hereditary sensory and autonomic neuropathy type 2
Evidence codes: IEA electronic annotation

Associated genes (1):
- wnk-1 (Serine/threonine-protein kinase WNK): implicated via orthology, IEA based on WNK1 (Hsa)
